phosphopentomutase activity
Rattus norvegicus, Gene Ontology annotations

Catalysis of the reaction: D-ribose 1-phosphate = D-ribose 5-phosphate. Also converts 2-deoxy-alpha-D-ribose 1-phosphate into 2-deoxy-D-ribose 5-phosphate.

Identifier: GO:0008973
Parent terms: is a intramolecular phosphotransferase activity
Aspect: molecular function
Evidence codes: IBA biological aspect of ancestor; IEA electronic annotation; ISO sequence orthology

Genes annotated directly (1):
- Pgm2 (phosphoglucomutase 2): enables, IBA; IEA; ISO
